# autosomal dominant hyper-IgE syndrome 1 with recurrent infections

Organism: Homo sapiens
Source: Rat Genome Database disease ontology annotations
Evidence codes: IAGP association of genotype and phenotype; ISS sequence or structural similarity

A hyper IgE syndrome that has material basis in heterozygous mutation in the STAT3 gene on chromosome 17q21.

Genes annotated directly (3):
- STAT3 (signal transducer and activator of transcription 3): IAGP from ClinVar; IAGP from OMIM; IAGP from ClinVar PMID:16199547; 30 more
- ZNF341 (zinc finger protein 341): IAGP from ClinVar
- IL6ST (interleukin 6 cytokine family signal transducer): IAGP from ClinVar PMID:25741868

Shown not to apply (1):
- IL4R (interleukin 4 receptor): no association, IAGP PMID:9537881

Identifier: DOID:3261
Synonyms: autosomal dominant HIES; Buckley syndrome; HIES1; hyper IgE recurrent infection syndrome 1; hyper-IgE recurrent infection syndrome 1, autosomal dominant; hyper-IgE recurrent infection syndrome, autosomal dominant
Parent terms: is a autosomal dominant disease; is a hyper IgE syndrome
